Organism: Caenorhabditis elegans
Source: Gene Ontology annotations
Aspect: biological process
Evidence codes: IEA electronic annotation

Genes annotated directly (1):
- F49E10.4 (Mitochondria-eating protein): involved in, IEA

GO term: mitochondrial protein catabolic process
The chemical reactions and pathways resulting in the breakdown of a mitochondrial protein. This process is necessary to maintain the healthy state of mitochondria and is thought to occur via the induction of an intramitochondrial lysosome-like organelle that acts to eliminate the damaged oxidised mitochondrial proteins without destroying the mitochondrial structure.
Identifier: GO:0035694
Synonyms: catabolism of mitochondrial protein; degradation of damaged mitochondrial protein
Parent terms: is a protein catabolic process; part of mitochondrion organization
